# Cysteine-type Deubiquitinase Activity (GO:0004843)

Organism: Homo sapiens
Source: Enrichr library GO Molecular Function 2026
Set type: genes annotated to a Gene Ontology molecular function
Resource: http://www.geneontology.org/

Genes (100):
- USP17L22 (ubiquitin specific peptidase 17 like family member 22)
- USP17L7 (ubiquitin specific peptidase 17 like family member 7)
- ALG13 (ALG13 UDP-N-acetylglucosaminyltransferase subunit)
- UCHL3 (ubiquitin C-terminal hydrolase L3)
- OTUB2 (OTU deubiquitinase, ubiquitin aldehyde binding 2)
- USP17L5 (ubiquitin specific peptidase 17 like family member 5)
- USP48 (ubiquitin specific peptidase 48)
- USP6 (ubiquitin specific peptidase 6)
- USP12 (ubiquitin specific peptidase 12)
- USP7 (ubiquitin specific peptidase 7)
- USP17L10 (ubiquitin specific peptidase 17 like family member 10)
- USP17L21 (ubiquitin specific peptidase 17 like family member 21)
- USP50 (ubiquitin specific peptidase 50)
- USP38 (ubiquitin specific peptidase 38)
- ZRANB1 (zinc finger RANBP2-type containing 1)
- USP10 (ubiquitin specific peptidase 10)
- USP17L15 (ubiquitin specific peptidase 17 like family member 15)
- TANK (TRAF family member associated NFKB activator)
- USP2 (ubiquitin specific peptidase 2)
- USP17L18 (ubiquitin specific peptidase 17 like family member 18)
- USP13 (ubiquitin specific peptidase 13)
- MINDY3 (MINDY lysine 48 deubiquitinase 3)
- USP17L17 (ubiquitin specific peptidase 17 like family member 17)
- USP22 (ubiquitin specific peptidase 22)
- VCPIP1 (valosin containing protein interacting protein 1)
- ZC3H12A (zinc finger CCCH-type containing 12A)
- USP17L1 (ubiquitin specific peptidase 17 like family member 1)
- USP17L3 (ubiquitin specific peptidase 17 like family member 3)
- OTUD3 (OTU deubiquitinase 3)
- USP54 (ubiquitin specific peptidase 54)
- USP45 (ubiquitin specific peptidase 45)
- USP19 (ubiquitin specific peptidase 19)
- UFD1 (ubiquitin recognition factor in ER associated degradation 1)
- USP35 (ubiquitin specific peptidase 35)
- USP42 (ubiquitin specific peptidase 42)
- USP17L11 (ubiquitin specific peptidase 17 like family member 11)
- USP53 (ubiquitin specific peptidase 53)
- USP51 (ubiquitin specific peptidase 51)
- USP14 (ubiquitin specific peptidase 14)
- USP17L13 (ubiquitin specific peptidase 17 like family member 13)
- USP15 (ubiquitin specific peptidase 15)
- USP3 (ubiquitin specific peptidase 3)
- BAP1 (BRCA1 associated deubiquitinase 1)
- USP17L24 (ubiquitin specific peptidase 17 like family member 24)
- OTUD5 (OTU deubiquitinase 5)
- USP31 (ubiquitin specific peptidase 31)
- USP49 (ubiquitin specific peptidase 49)
- USP5 (ubiquitin specific peptidase 5)
- USP37 (ubiquitin specific peptidase 37)
- USP4 (ubiquitin specific peptidase 4)
- OTULIN (OTU deubiquitinase with linear linkage specificity)
- JOSD1 (Josephin domain containing 1)
- USP47 (ubiquitin specific peptidase 47)
- USP25 (ubiquitin specific peptidase 25)
- USP39 (ubiquitin specific peptidase 39)
- OTUD7B (OTU deubiquitinase 7B)
- YOD1 (YOD1 deubiquitinase)
- USP24 (ubiquitin specific peptidase 24)
- USP9Y (ubiquitin specific peptidase 9 Y-linked)
- UCHL1 (ubiquitin C-terminal hydrolase L1)
- USP27X (ubiquitin specific peptidase 27 X-linked)
- OTUD4 (OTU deubiquitinase 4)
- USP26 (ubiquitin specific peptidase 26)
- OTUD6B (OTU deubiquitinase 6B)
- USP17L8 (ubiquitin specific peptidase 17 like family member 8)
- DESI2 (desumoylating isopeptidase 2)
- OTUD6A (OTU deubiquitinase 6A)
- USP32 (ubiquitin specific peptidase 32)
- USP8 (ubiquitin specific peptidase 8)
- USP9X (ubiquitin specific peptidase 9 X-linked)
- USP17L2 (ubiquitin specific peptidase 17 like family member 2)
- USP40 (ubiquitin specific peptidase 40)
- USP30 (ubiquitin specific peptidase 30)
- OTUB1 (OTU deubiquitinase, ubiquitin aldehyde binding 1)
- USP33 (ubiquitin specific peptidase 33)
- CYLD (CYLD lysine 63 deubiquitinase)
- USP44 (ubiquitin specific peptidase 44)
- USP21 (ubiquitin specific peptidase 21)
- USP28 (ubiquitin specific peptidase 28)
- USP36 (ubiquitin specific peptidase 36)
- USP11 (ubiquitin specific peptidase 11)
- USP20 (ubiquitin specific peptidase 20)
- USP46 (ubiquitin specific peptidase 46)
- ATXN3L (ataxin 3 like)
- ATXN3 (ataxin 3)
- TNFAIP3 (TNF alpha induced protein 3)
- USP34 (ubiquitin specific peptidase 34)
- OTUD7A (OTU deubiquitinase 7A)
- USP29 (ubiquitin specific peptidase 29)
- USP17L20 (ubiquitin specific peptidase 17 like family member 20)
- OTUD1 (OTU deubiquitinase 1)
- UCHL5 (ubiquitin C-terminal hydrolase L5)
- USP18 (ubiquitin specific peptidase 18)
- USP17L19 (ubiquitin specific peptidase 17 like family member 19)
- USP17L4 (ubiquitin specific peptidase 17 like family member 4)
- USP17L12 (ubiquitin specific peptidase 17 like family member 12)
- USP16 (ubiquitin specific peptidase 16)
- JOSD2 (Josephin domain containing 2)
- PAN2 (poly(A) specific ribonuclease subunit PAN2)
- USP1 (ubiquitin specific peptidase 1)
